Organism: Homo sapiens
Source: Probes & Drugs

Targets (5):
- CYP2C19 (cytochrome P450 family 2 subfamily C member 19): biochemical pActivity 5.25
- CYP2C9 (cytochrome P450 family 2 subfamily C member 9): biochemical pActivity 5.5
- CYP3A4 (cytochrome P450 family 3 subfamily A member 4): biochemical pActivity 5.2
- MAPT (microtubule associated protein tau): biochemical pActivity 4.7
- RORC (RAR related orphan receptor C): biochemical pActivity 4.45

Compound: PD230538
